# aorta (part 1 of 2)

Organism: Mus musculus
Source: Alliance of Genome Resources curated wild-type expression
Aspect: anatomical structure

Genes expressed here (1042):
- Uqcrc2: (TS23, RNA in situ) PMID:21267068
- Ncoa3: (TS28, knock-in reporter) PMID:24194600
- Rfc1 (replication factor C (activator 1) 1): (TS28, knock-in reporter) PMID:24194600
- Adamtsl5: (TS28, knock-in reporter) PMID:24194600
- Rad50: (TS28, northern) PMID:8910585
- Rnaset2b: (TS28, knock-in reporter) PMID:24194600
- Tfap4: (TS28, northern) PMID:16924111
- Nr1d1: (TS28, knock-in reporter) PMID:24194600
- Abca3: (TS28, knock-in reporter) PMID:24194600
- Atf6b: (TS28, knock-in reporter) PMID:24194600
- Gpsm1: (TS28, knock-in reporter) PMID:24194600
- Esrra: (TS28, knock-in reporter) PMID:24194600; (TS28, knock-in reporter)
- Dnaja4: (TS28, knock-in reporter) PMID:24194600
- Arrb1: (TS28, knock-in reporter) PMID:24194600
- Fgf2: (TS24, immunohistochemistry) PMID:11819092; (TS28, knock-in reporter) PMID:24194600
- Rbm4b: (TS28, knock-in reporter) PMID:24194600
- Anapc13: (TS28, knock-in reporter) PMID:24194600
- Cxcl13: (TS23, RNA in situ) PMID:21267068
- Rilpl2: (TS28, knock-in reporter) PMID:24194600
- R3hdm1: (TS28, knock-in reporter) PMID:24194600
- Carf: (TS28, knock-in reporter) PMID:24194600
- Ch25h: (TS28, knock-in reporter) PMID:24194600
- Fzd1: (TS28, knock-in reporter)
- Ctdsp1 (CTD small phosphatase 1): (TS28, knock-in reporter) PMID:24194600
- Trdmt1 (tRNA aspartic acid methyltransferase 1): (TS28, knock-in reporter) PMID:24194600
- Lmod2: (TS28, RT-PCR) PMID:22157009
- Myh9: (TS28, western) PMID:33424621
- Plekhg3: (TS23, RNA in situ) PMID:21267068
- Vasn: (TS25, RNA in situ) PMID:15247411
- Des: (TS28, RNA in situ) PMID:15053987
- Lamtor1: (TS28, knock-in reporter) PMID:24194600
- Ska2: (TS28, knock-in reporter) PMID:24194600
- Tatdn2: (TS28, knock-in reporter) PMID:24194600
- Myh11: (TS24, knock-in reporter) PMID:33356387; (TS27, knock-in reporter) PMID:33356387; 6 more
- Bbs4: (TS28, knock-in reporter) PMID:24194600
- Tagln2: (TS28, northern) PMID:12049783
- Slc50a1: (TS28, knock-in reporter) PMID:24194600
- Clca3a1: (TS23, RNA in situ) PMID:21267068; (TS25, RNA in situ) PMID:19210762
- Slc35d1: (TS28, knock-in reporter) PMID:24194600
- Dhx30: (TS28, knock-in reporter) PMID:24194600
- Atp2a2: (TS28, knock-in reporter) PMID:24194600
- Adamts6: (TS26, RT-PCR) PMID:41399538
- Myocd: (TS27, RNA in situ) PMID:12397177; (TS26, RT-PCR) PMID:15331365; 2 more
- Csrp3: (TS28, northern) PMID:9815145
- Rdx: (TS28, knock-in reporter) PMID:24194600
- Zzef1: (TS28, knock-in reporter) PMID:24194600
- Mtf1: (TS28, knock-in reporter) PMID:24194600
- Synpo: (TS23, RNA in situ) PMID:21267068
- Kcnb1 (potassium voltage gated channel, Shab-related subfamily, member 1): (TS28, knock-in reporter) PMID:24194600
- Ctdspl2: (TS28, knock-in reporter) PMID:24194600
- Arf1: (TS28, knock-in reporter) PMID:24194600
- Ric8b: (TS28, knock-in reporter) PMID:24194600
- Chd4: (TS28, knock-in reporter) PMID:24194600
- Mars2: (TS28, knock-in reporter) PMID:24194600
- Nras: (TS28, knock-in reporter) PMID:24194600
- Cpt1a: (TS26, RT-PCR) PMID:32913122; (TS28, RT-PCR) PMID:32913122; 1 more
- Cytl1: (TS23, RNA in situ) PMID:21267068
- Ifng: (TS28, knock-in reporter) PMID:24194600
- Ipo8: (TS28, knock-in reporter) PMID:24194600
- Psmf1: (TS28, knock-in reporter) PMID:24194600
- Eln: (TS23, RNA in situ) PMID:21267068; (TS28, northern) PMID:11071917
- Sco2: (TS28, immunohistochemistry) PMID:20864674
- Pmpcb: (TS28, knock-in reporter) PMID:24194600
- Wdr12 (WD repeat domain 12): (TS28, knock-in reporter) PMID:24194600
- Coq8b: (TS28, knock-in reporter) PMID:24194600
- Agtr2: (TS26, RT-PCR) PMID:15331365
- Stk38 (serine/threonine kinase 38): (TS28, knock-in reporter) PMID:24194600
- Vezt (vezatin, adherens junctions transmembrane protein): (TS28, knock-in reporter) PMID:24194600
- Fkbp10: (TS28, northern) PMID:11071917
- Zfp871: (TS28, knock-in reporter) PMID:24194600
- Eif1b: (TS28, knock-in reporter) PMID:24194600
- Ceacam1: (TS27, RNA in situ) PMID:2133556
- Syne3: (TS28, knock-in reporter) PMID:24194600
- Rbp4: (TS28, knock-in reporter) PMID:24194600
- St14: (TS28, RT-PCR) PMID:20152175
- Mrpl18: (TS28, knock-in reporter) PMID:24194600
- Rgs4: (TS23, RNA in situ) PMID:21267068; (TS28, knock-in reporter)
- Rptor (regulatory associated protein of MTOR, complex 1): (TS28, knock-in reporter) PMID:24194600
- Pde3a (phosphodiesterase 3A, cGMP inhibited): (TS23, RNA in situ) PMID:21267068
- H3f3b (H3.3 histone B): (TS28, knock-in reporter) PMID:24194600
- Sacm1l: (TS28, knock-in reporter) PMID:24194600
- Col3a1 (collagen, type III, alpha 1): (TS25, immunohistochemistry) PMID:18816857
- Rxfp2 (relaxin/insulin-like family peptide receptor 2): (TS28, RT-PCR) PMID:15256493
- Emcn: (TS28, immunohistochemistry) PMID:11747076
- Phka2: (TS28, knock-in reporter) PMID:24194600
- Kif3c: (TS28, knock-in reporter) PMID:24194600
- Pcnx3: (TS28, knock-in reporter) PMID:24194600
- Gimap8: (TS28, knock-in reporter) PMID:24194600
- Evc: (TS23, RNA in situ) PMID:19251731
- Snai2: (TS28, knock-in reporter) PMID:24194600
- Daam1: (TS28, knock-in reporter) PMID:24194600
- Clcc1 (chloride channel CLIC-like 1): (TS28, knock-in reporter) PMID:24194600
- Procr: (TS24, immunohistochemistry) PMID:12195698; (TS27, immunohistochemistry) PMID:12195698; 1 more
- Fndc3b (fibronectin type III domain containing 3B): (TS28, knock-in reporter) PMID:24194600
- Abhd2 (abhydrolase domain containing 2): (TS24, knock-in reporter) PMID:15721306
- Sesn1: (TS28, knock-in reporter) PMID:24194600
- Snapin: (TS28, knock-in reporter) PMID:24194600
- Rab3ip (RAB3A interacting protein): (TS28, knock-in reporter) PMID:24194600
- Dnaja1 (DnaJ heat shock protein family (Hsp40) member A1): (TS28, knock-in reporter) PMID:24194600
- Smurf1: (TS28, knock-in reporter) PMID:24194600
- Ppp1r9b: (TS28, knock-in reporter) PMID:24194600
- Gpr20: (TS28, knock-in reporter) PMID:24194600
- Myorg: (TS28, knock-in reporter) PMID:24194600
- P4ha1: (TS28, RT-PCR) PMID:41999892
- Camk1 (calcium/calmodulin-dependent protein kinase I): (TS28, knock-in reporter) PMID:24194600
- Cdc42: (TS28, knock-in reporter) PMID:24194600
- Smad2: (TS24, immunohistochemistry) PMID:15376321
- Bag3: (TS28, knock-in reporter) PMID:24194600
- Chpt1: (TS28, knock-in reporter) PMID:24194600
- Plin4: (TS28, knock-in reporter) PMID:24194600
- Pigm: (TS28, knock-in reporter) PMID:24194600
- Vegfb (vascular endothelial growth factor B): (TS28, knock-in reporter) PMID:24194600
- Iws1: (TS28, immunohistochemistry) PMID:30208029
- Med11: (TS28, knock-in reporter) PMID:24194600
- Rbl1: (TS28, northern) PMID:7490090
- Heyl: (TS28, knock-in reporter) PMID:24194600; (TS23, RNA in situ) PMID:10588864
- Frs2: (TS28, knock-in reporter) PMID:24194600
- Hibadh: (TS28, knock-in reporter) PMID:24194600
- Npr3: (TS26, RT-PCR) PMID:22342504
- Mrps25: (TS28, knock-in reporter) PMID:24194600
- Ubp1: (TS28, knock-in reporter) PMID:24194600
- Cnbp: (TS28, knock-in reporter) PMID:24194600
- Tulp3: (TS28, knock-in reporter) PMID:24194600
- Herpud2: (TS28, knock-in reporter) PMID:24194600
- Il11ra2: (TS23, RNA in situ) PMID:7813775
- Bmper: (TS26, RT-PCR) PMID:22342504
- Fbln5: (TS23, RNA in situ) PMID:21267068; (TS28, RNA in situ) PMID:10428823
- B3galt2: (TS28, knock-in reporter)
- Adarb1: (TS23, RNA in situ) PMID:21267068
- Mmgt2: (TS28, knock-in reporter) PMID:24194600
- Popdc1 (popeye domain cAMP effector 1): (TS26, RT-PCR) PMID:22342504
- Clca3a2: (TS23, RNA in situ) PMID:21267068
- Vwf: (TS23, immunohistochemistry) PMID:8118024
- Tfeb: (TS28, knock-in reporter) PMID:24194600
- Lpar1: (TS28, knock-in reporter) PMID:24194600
- Epb41l1: (TS28, knock-in reporter) PMID:24194600
- Flii: (TS28, knock-in reporter) PMID:24194600
- Ntaq1: (TS28, knock-in reporter) PMID:24194600
- Cyb5d2: (TS28, knock-in reporter) PMID:24194600
- Grcc10: (TS28, knock-in reporter) PMID:24194600
- Cspg4: (TS28, knock-in reporter) PMID:24194600
- Csrp2: (TS28, northern) PMID:9815145; (TS23, RNA in situ) PMID:21267068
- Frzb: (TS23, RNA in situ) PMID:21267068
- Robo4: (TS25, immunohistochemistry) PMID:30455415; (TS28, knock-in reporter) PMID:18519813
- Acadm: (TS28, knock-in reporter) PMID:24194600
- Nr6a1 (nuclear receptor subfamily 6, group A, member 1): (TS28, knock-in reporter) PMID:24194600
- Tfap2b: (TS26, RT-PCR) PMID:22342504
- Ints12: (TS28, knock-in reporter) PMID:24194600
- Inf2 (inverted formin, FH2 and WH2 domain containing): (TS28, knock-in reporter) PMID:24194600
- Ppp1r26: (TS28, knock-in reporter) PMID:24194600
- Tgfb1i1: (TS28, western) PMID:38644513
- Fbxo11: (TS28, knock-in reporter) PMID:24194600
- Gpc4: (TS23, RNA in situ) PMID:21267068
- Mettl28: (TS28, knock-in reporter) PMID:24194600
- Rtraf: (TS28, knock-in reporter) PMID:24194600
- Tmed10: (TS28, knock-in reporter) PMID:24194600
- Dppa1: (TS28, knock-in reporter) PMID:24194600
- Pom121: (TS28, knock-in reporter) PMID:24194600
- Nedd4: (TS28, knock-in reporter) PMID:24194600
- Otud4: (TS28, knock-in reporter) PMID:24194600
- Tango6 (transport and golgi organization 6): (TS28, knock-in reporter) PMID:24194600
- Gata6: (TS28, northern) PMID:8660897; (TS26, RNA in situ) PMID:8660897; 1 more
- Bbs10: (TS28, knock-in reporter) PMID:24194600
- Arid3a: (TS28, knock-in reporter) PMID:24194600
- Vamp8: (TS28, knock-in reporter) PMID:24194600
- Rxfp1: (TS28, knock-in reporter) PMID:15256493; (TS28, RT-PCR) PMID:15256493
- Sumo1: (TS28, knock-in reporter) PMID:24194600
- Ace: (TS23, RNA in situ) PMID:21267068
- Tnxb: (TS28, knock-in reporter) PMID:24194600
- Axin2: (TS28, knock-in reporter) PMID:24194600
- Sdc4: (TS28, knock-in reporter) PMID:24194600
- Rnf186: (TS28, knock-in reporter) PMID:24194600
- Gfra1: (TS23, RNA in situ) PMID:21267068
- Rev3l: (TS28, knock-in reporter) PMID:24194600
- Ptch2: (TS28, knock-in reporter) PMID:24194600; (TS28, knock-in reporter)
- Tnpo2: (TS28, knock-in reporter) PMID:24194600
- Cers5: (TS28, knock-in reporter) PMID:24194600
- Hmgcr: (TS26, RT-PCR) PMID:32913122; (TS27, RT-PCR) PMID:32913122; 1 more
- Ccnt2: (TS28, knock-in reporter) PMID:24194600
- Emc10: (TS28, knock-in reporter) PMID:24194600
- Usp3: (TS28, knock-in reporter) PMID:24194600
- Mylpf: (TS26, RT-PCR) PMID:22342504
- Cab39l: (TS28, knock-in reporter) PMID:24194600
- Clca3b: (TS23, RNA in situ) PMID:21267068
- Cct4: (TS28, knock-in reporter) PMID:24194600
- Ptms (parathymosin): (TS28, knock-in reporter) PMID:24194600
- Pigq: (TS28, knock-in reporter) PMID:24194600
- Pold2: (TS28, knock-in reporter) PMID:24194600
- Hey2: (TS28, northern) PMID:10692439; (TS24, RNA in situ) PMID:10692439; 1 more
- Lpp: (TS28, knock-in reporter) PMID:24194600
- Pink1: (TS28, knock-in reporter) PMID:24194600
- Klf9: (TS28, knock-in reporter) PMID:24194600
- Ano1: (TS24, RNA in situ) PMID:18585372; (TS24, RNA in situ) PMID:18729231
- Klhl5: (TS28, knock-in reporter) PMID:24194600
- Fmnl3: (TS28, knock-in reporter) PMID:24194600
- Rfx7: (TS28, knock-in reporter) PMID:24194600
- Steap2: (TS28, knock-in reporter) PMID:24194600
- Adamts15 (ADAM metallopeptidase with thrombospondin type 1 motif 15): (TS28, knock-in reporter) PMID:24194600
- Tpgs2: (TS28, knock-in reporter) PMID:24194600
- Cdk6: (TS28, knock-in reporter) PMID:24194600
- Cp: (TS28, knock-in reporter) PMID:24194600
- Ccn5: (TS28, RT-PCR) PMID:18481203; (TS26, RT-PCR) PMID:22342504
- Ikzf5 (IKAROS family zinc finger 5): (TS28, knock-in reporter) PMID:24194600
- Leprotl1: (TS28, knock-in reporter) PMID:24194600
- Ppm1g: (TS28, knock-in reporter)
- Ctcf: (TS27, immunohistochemistry) PMID:29610276
- Ric8a: (TS28, knock-in reporter) PMID:24194600
- Cep164: (TS28, knock-in reporter) PMID:24194600
- Fam120b: (TS28, knock-in reporter) PMID:24194600
- Cyb5r3: (TS28, knock-in reporter) PMID:24194600
- Adipor2: (TS28, knock-in reporter); (TS28, knock-in reporter) PMID:24194600
- Cdc34: (TS28, knock-in reporter) PMID:24194600
- Cdkn1a: (TS28, knock-in reporter) PMID:24194600
- Slc40a1: (TS28, knock-in reporter)
- Socs1: (TS28, knock-in reporter) PMID:24194600
- Nedd9: (TS23, RNA in situ) PMID:21267068
- 4933427D14Rik: (TS28, knock-in reporter) PMID:24194600
- Usp22: (TS28, knock-in reporter) PMID:24194600
- Vps39: (TS28, knock-in reporter) PMID:24194600
- Mustn1: (TS28, knock-in reporter) PMID:24194600
- Evc2 (EvC ciliary complex subunit 2): (TS23, RNA in situ) PMID:19251731
- Col4a3: (TS28, knock-in reporter) PMID:24194600
- Ptcd3: (TS28, knock-in reporter) PMID:24194600
- Angptl1 (angiopoietin-like 1): (TS28, RT-PCR) PMID:17676644
- Pi4ka: (TS28, knock-in reporter) PMID:24194600
- Tmod2: (TS28, knock-in reporter) PMID:24194600
- Gkn1: (TS28, knock-in reporter) PMID:24194600
- Ednra: (TS28, knock-in reporter) PMID:24194600
- Scamp5: (TS28, knock-in reporter) PMID:24194600
- Tmem248: (TS28, knock-in reporter) PMID:24194600
- Smim8: (TS28, knock-in reporter) PMID:24194600
- Rab36 (RAB36, member RAS oncogene family): (TS28, knock-in reporter) PMID:24194600
- Gfod1: (TS28, knock-in reporter) PMID:24194600
- Mif4gd: (TS28, knock-in reporter) PMID:24194600
- Gtpbp10: (TS28, knock-in reporter) PMID:24194600
- Fbxw7as1: (TS28, northern) PMID:16293765
- Rab4a (RAB4A, member RAS oncogene family): (TS28, knock-in reporter) PMID:24194600
- Fzd8: (TS28, knock-in reporter)
- Ift172: (TS28, knock-in reporter) PMID:24194600
- Esrrg: (TS28, knock-in reporter)
- Acsm2: (TS28, knock-in reporter) PMID:24194600
- Zfp346: (TS28, knock-in reporter) PMID:24194600
- Ginm1: (TS28, knock-in reporter) PMID:24194600
- Comt (catechol-O-methyltransferase): (TS28, knock-in reporter) PMID:24194600
- Pde4dip: (TS28, knock-in reporter) PMID:24194600
- Csrp1 (cysteine and glycine-rich protein 1): (TS23, RNA in situ) PMID:21267068; (TS28, northern) PMID:9815145
- Ilk: (TS28, knock-in reporter) PMID:24194600
- Pkp4: (TS28, knock-in reporter) PMID:24194600
- Cd55b: (TS23, RNA in situ) PMID:21267068
- Phyhip: (TS28, northern) PMID:10686344
- Itga2: (TS26, RNA in situ) PMID:7521231; (TS26, immunohistochemistry) PMID:7521231; 1 more
- Mepce: (TS28, knock-in reporter) PMID:24194600
- Sdhc: (TS28, knock-in reporter) PMID:24194600
- Asf1a: (TS28, knock-in reporter) PMID:24194600
- Adora2b (adenosine A2b receptor): (TS28, knock-in reporter) PMID:24194600
- Kif26b: (TS28, knock-in reporter) PMID:24194600
- Smurf2: (TS28, knock-in reporter) PMID:24194600
- Snx27: (TS28, knock-in reporter) PMID:24194600
- Pdk2: (TS28, RT-PCR) PMID:32913122; (TS27, RT-PCR) PMID:32913122; 1 more
- Pon2: (TS28, knock-in reporter) PMID:24194600
- Dctn2: (TS28, knock-in reporter) PMID:24194600
- Lyve1: (TS23, immunohistochemistry) PMID:31112709; (TS24, immunohistochemistry) PMID:31112709
- Aqp1: (TS28, knock-in reporter) PMID:24194600
- Inpp5e: (TS28, knock-in reporter) PMID:24194600
- Cyren: (TS28, knock-in reporter) PMID:24194600
- Thra: (TS28, knock-in reporter) PMID:24194600
- Spint2: (TS28, RT-PCR) PMID:20152175
- Arnt: (TS25, RNA in situ) PMID:12502753; (TS23, RNA in situ) PMID:12502753
- Exosc8: (TS28, knock-in reporter) PMID:24194600
- Spata6: (TS28, knock-in reporter) PMID:24194600
- Timp1 (tissue inhibitor of metalloproteinase 1): (TS28, northern) PMID:9285822
- Ptprs: (TS28, knock-in reporter) PMID:24194600
- Dbn1: (TS28, knock-in reporter) PMID:24194600
- Ramp1: (TS28, knock-in reporter) PMID:24194600
- Ntn4: (TS28, knock-in reporter) PMID:24194600
- Adgrf5: (TS28, RT-PCR) PMID:23590306
- Tcaim: (TS28, knock-in reporter) PMID:24194600
- Ap1g1: (TS28, knock-in reporter) PMID:24194600
- Nr2c2: (TS28, knock-in reporter) PMID:24194600
- Rrm1: (TS28, knock-in reporter) PMID:24194600
- Schip1: (TS23, RNA in situ) PMID:21267068
- Cacna1c: (TS28, knock-in reporter)
- Fn1 (fibronectin 1): (TS23, immunohistochemistry) PMID:8937746; (TS24, immunohistochemistry) PMID:8937746
- Gmnn: (TS28, northern) PMID:16924111
- Pard3: (TS28, knock-in reporter) PMID:24194600
- H1f10: (TS23, RNA in situ) PMID:21267068
- Ltbp3: (TS23, RNA in situ) PMID:21267068
- Ermp1: (TS28, knock-in reporter) PMID:24194600
- Ankfy1: (TS28, knock-in reporter) PMID:24194600
- Syn3: (TS28, knock-in reporter) PMID:24194600
- Cobl: (TS23, RNA in situ) PMID:21267068
- Rcn3 (reticulocalbin 3, EF-hand calcium binding domain): (TS28, knock-in reporter) PMID:24194600
- Arsk: (TS28, knock-in reporter) PMID:24194600
- Il6st: (TS28, knock-in reporter) PMID:24194600
- Rexo4: (TS28, knock-in reporter) PMID:24194600
- Mmp17: (TS28, knock-in reporter)
- Dmap1: (TS28, knock-in reporter) PMID:24194600
- Ctso: (TS28, knock-in reporter) PMID:24194600
- Slc9d1: (TS28, knock-in reporter) PMID:24194600
- Ilrun: (TS28, knock-in reporter) PMID:24194600
- Fitm2: (TS28, knock-in reporter) PMID:24194600
- Eif4h: (TS28, knock-in reporter) PMID:24194600
- Tacc1: (TS24, immunohistochemistry) PMID:16496324
- Pcsk5: (TS28, knock-in reporter) PMID:24194600; (TS28, RNA in situ) PMID:16354705; 2 more
- Odc1: (TS28, knock-in reporter) PMID:24194600
- Tmem51: (TS28, knock-in reporter) PMID:24194600
- Arpc5l: (TS28, knock-in reporter) PMID:24194600
- Klf13: (TS28, northern) PMID:10642511
- Cfap68: (TS28, knock-in reporter) PMID:24194600
- Peli1: (TS28, knock-in reporter) PMID:24194600
- Hey1: (TS28, northern) PMID:10692439
- Emc8: (TS28, knock-in reporter) PMID:24194600
- AI837181: (TS28, knock-in reporter) PMID:24194600
- Ncbp3: (TS28, knock-in reporter) PMID:24194600
- Tm4sf4: (TS28, knock-in reporter) PMID:24194600
- Rapgef1: (TS28, knock-in reporter) PMID:24194600
- Trim3: (TS28, knock-in reporter) PMID:24194600
- Cldn12: (TS28, knock-in reporter) PMID:24194600
- Satb1: (TS28, knock-in reporter) PMID:24194600
- Fzd4: (TS28, knock-in reporter) PMID:24194600
- Hmgcs2: (TS23, RNA in situ) PMID:21267068
- C1qtnf2: (TS28, knock-in reporter) PMID:24194600
- P3h1: (TS28, knock-in reporter) PMID:24194600
- Dnajc14: (TS28, knock-in reporter) PMID:24194600
- Elof1: (TS28, knock-in reporter) PMID:24194600
- Klhdc2: (TS28, knock-in reporter) PMID:24194600
- Tnmd: (TS25, RNA in situ) PMID:11357195; (TS27, northern) PMID:11357195
- Tada1: (TS28, knock-in reporter) PMID:24194600
- Cnn1 (calponin 1): (TS23, RNA in situ) PMID:18635823; (TS28, RNase protection) PMID:8636144; 5 more
- Nos3 (nitric oxide synthase 3, endothelial cell): (TS26, RNA in situ) PMID:15142832; (TS27, RNA in situ) PMID:15142832
- Calca: (TS28, immunohistochemistry) PMID:16142452
- Tyw1: (TS28, knock-in reporter) PMID:24194600
- Rer1: (TS28, knock-in reporter) PMID:24194600
- Rbm34: (TS28, knock-in reporter) PMID:24194600
- Slc26a7: (TS23, RNA in situ) PMID:21267068
- Msn: (TS28, knock-in reporter) PMID:24194600
- Mtmr2: (TS28, knock-in reporter)
- Polr2h: (TS28, knock-in reporter) PMID:24194600
- C1qtnf7: (TS28, knock-in reporter) PMID:24194600
- Btg2: (TS28, knock-in reporter) PMID:24194600
- Dab2ip: (TS28, western) PMID:19033661
- Lpcat1: (TS28, knock-in reporter) PMID:24194600
- Rnf31: (TS28, knock-in reporter) PMID:24194600
- 1700088E04Rik: (TS28, knock-in reporter) PMID:24194600
- Fjx1 (four jointed box 1): (TS28, knock-in reporter) PMID:24194600
- Smtnl1: (TS28, western) PMID:18310078
- Rab40c: (TS28, knock-in reporter) PMID:24194600
- Specc1: (TS23, RNA in situ) PMID:21267068
- Gpx1: (TS28, knock-in reporter) PMID:24194600
- Fbxo30: (TS28, knock-in reporter) PMID:24194600
- Pfkp: (TS27, RT-PCR) PMID:32913122; (TS23, RNA in situ) PMID:21267068; 2 more
- Crbn (cereblon): (TS28, knock-in reporter) PMID:24194600
- Igfbp7: (TS28, knock-in reporter) PMID:24194600
- Casp12: (TS28, knock-in reporter)
- Chic2: (TS28, knock-in reporter) PMID:24194600
- Adsl: (TS28, knock-in reporter) PMID:24194600
- Myh10: (TS28, western) PMID:33424621
- Tead3: (TS23, RNA in situ) PMID:9671946
- Nampt (nicotinamide phosphoribosyltransferase): (TS28, knock-in reporter) PMID:24194600
- Cacnb1: (TS28, RT-PCR) PMID:36627242
- Fam13b: (TS28, knock-in reporter) PMID:24194600
- Bex4: (TS28, knock-in reporter) PMID:24194600
- Dpm2: (TS28, knock-in reporter) PMID:24194600
- Parp8: (TS28, knock-in reporter) PMID:24194600
- Myl7: (TS28, RNase protection) PMID:8207020; (TS28, western) PMID:8207020
- Aptx: (TS28, knock-in reporter) PMID:24194600
- Stx16: (TS28, knock-in reporter) PMID:24194600
- Ntrk3: (TS23, RNA in situ) PMID:8223273; (TS25, RNA in situ) PMID:8223273
- Ltbp4: (TS25, immunohistochemistry) PMID:31548410
- Anapc15: (TS28, knock-in reporter) PMID:24194600
- Ift88: (TS28, knock-in reporter) PMID:24194600
- Tnfrsf12a: (TS23, RNA in situ) PMID:21267068
- Pawr: (TS28, knock-in reporter) PMID:24194600
- Tmco6: (TS28, knock-in reporter) PMID:24194600
- Usf3: (TS28, knock-in reporter) PMID:24194600
- Mrm3: (TS28, knock-in reporter) PMID:24194600
- Bhlhe40: (TS28, knock-in reporter) PMID:24194600
- Ift70a2: (TS28, knock-in reporter) PMID:24194600
- Lima1: (TS28, knock-in reporter) PMID:24194600
- Nr3c1: (TS28, RT-PCR) PMID:30698747
- Hmgxb4: (TS28, western) PMID:38644513
- Pcgf1: (TS28, knock-in reporter) PMID:24194600
- Spata2: (TS28, knock-in reporter) PMID:24194600
- Rbl2: (TS28, knock-in reporter) PMID:24194600
- Ccn2: (TS23, RNA in situ) PMID:21267068
- Gabbr1: (TS28, knock-in reporter)
- Zbtb4: (TS28, knock-in reporter) PMID:24194600
- Atn1: (TS28, knock-in reporter) PMID:24194600
- Parp16: (TS28, knock-in reporter) PMID:24194600
- Zfp60: (TS28, knock-in reporter) PMID:24194600
- Frmd4b: (TS28, knock-in reporter) PMID:24194600
- Prdm4: (TS28, knock-in reporter) PMID:24194600
- Jup: (TS28, knock-in reporter) PMID:24194600
- Mfsd8: (TS28, knock-in reporter) PMID:24194600
- Dhx40: (TS28, knock-in reporter) PMID:24194600
- Ift43: (TS28, knock-in reporter) PMID:24194600
- Psmd5: (TS28, knock-in reporter) PMID:24194600
- Hmbs: (TS28, knock-in reporter) PMID:24194600
- Pibf1 (progesterone immunomodulatory binding factor 1): (TS28, knock-in reporter) PMID:24194600
- Sgpl1: (TS28, knock-in reporter) PMID:24194600
- Prkab2: (TS28, knock-in reporter) PMID:24194600
- Dbr1: (TS28, knock-in reporter) PMID:24194600
- Gosr2 (golgi SNAP receptor complex member 2): (TS28, knock-in reporter) PMID:24194600
- Ccl26: (TS28, knock-in reporter) PMID:24194600
- Hsf1: (TS28, knock-in reporter) PMID:24194600
- Golga3: (TS28, knock-in reporter) PMID:24194600
- Rexo2: (TS28, knock-in reporter) PMID:24194600
- Tal1: (TS27, immunohistochemistry) PMID:8118024; (TS23, immunohistochemistry) PMID:8118024
- Ubxn2a: (TS28, knock-in reporter) PMID:24194600
- Klf7 (Kruppel-like transcription factor 7 (ubiquitous)): (TS28, knock-in reporter) PMID:24194600
- Itch: (TS28, knock-in reporter) PMID:24194600
- Tnfrsf1a: (TS28, knock-in reporter) PMID:24194600
- Phc3: (TS28, knock-in reporter) PMID:24194600
- Spin1: (TS28, knock-in reporter) PMID:24194600
- Rhbdf1: (TS28, knock-in reporter) PMID:24194600
- Ube3c: (TS28, knock-in reporter) PMID:24194600
- Tnks2 (tankyrase, TRF1-interacting ankyrin-related ADP-ribose polymerase 2): (TS28, knock-in reporter) PMID:24194600
- Gucy1b1: (TS23, RNA in situ) PMID:21267068
- Rbpms: (TS28, RT-PCR) PMID:40602408
- Fbxl22: (TS28, knock-in reporter) PMID:24194600
- Rab23: (TS28, knock-in reporter) PMID:24194600
- Cops7a: (TS28, knock-in reporter) PMID:24194600
- Nisch: (TS28, knock-in reporter) PMID:24194600
- Slc39a7: (TS28, knock-in reporter) PMID:24194600
- Isca1 (iron-sulfur cluster assembly 1): (TS28, knock-in reporter) PMID:24194600
- H2-T10: (TS23, RNA in situ) PMID:21267068
- Unc13b: (TS28, knock-in reporter) PMID:24194600
- Ddx39a: (TS28, knock-in reporter) PMID:24194600
- Trim47: (TS23, RNA in situ) PMID:21267068
- H2-T22: (TS23, RNA in situ) PMID:21267068
- Tmx2: (TS28, knock-in reporter) PMID:24194600
- Gxylt2 (glucoside xylosyltransferase 2): (TS23, RNA in situ) PMID:21267068
- Mlx: (TS28, knock-in reporter) PMID:24194600
- Spon1: (TS23, RNA in situ) PMID:21267068
- Enpp5: (TS28, knock-in reporter) PMID:24194600
- Btrc: (TS28, knock-in reporter) PMID:24194600
- Nop10: (TS28, knock-in reporter) PMID:24194600
- Tmem161b: (TS28, knock-in reporter) PMID:24194600
- Lrrc49 (leucine rich repeat containing 49): (TS28, knock-in reporter) PMID:24194600
- Smoc1: (TS23, RNA in situ) PMID:21267068
- Pkd1: (TS23, immunohistochemistry) PMID:18285569; (TS28, knock-in reporter) PMID:11593033; 1 more
- Rbpms2: (TS28, RT-PCR) PMID:40602408
- Smim11: (TS28, knock-in reporter) PMID:24194600
- Nbr1: (TS28, knock-in reporter) PMID:24194600
- Acsl5: (TS28, knock-in reporter) PMID:24194600
- Mfap5: (TS23, RNA in situ) PMID:21267068
- Mdp1: (TS28, knock-in reporter) PMID:24194600
- Wtip: (TS28, knock-in reporter) PMID:24194600
- Rabl6: (TS28, knock-in reporter) PMID:24194600
- Srd5a3: (TS28, knock-in reporter) PMID:24194600
- Agpat1: (TS28, knock-in reporter) PMID:24194600
- Nek7: (TS28, knock-in reporter) PMID:24194600
- Mcam: (TS28, knock-in reporter) PMID:24194600
- Thsd1: (TS28, knock-in reporter) PMID:24194600
- Xpnpep3: (TS28, knock-in reporter) PMID:24194600
- Slc6a9: (TS28, knock-in reporter)
- Fam20a (FAM20A, golgi associated secretory pathway pseudokinase): (TS28, knock-in reporter) PMID:24194600
- Atr: (TS28, knock-in reporter) PMID:24194600
- Aph1a: (TS28, knock-in reporter) PMID:24194600
- Dnajc9 (DnaJ heat shock protein family (Hsp40) member C9): (TS28, knock-in reporter) PMID:24194600
- Acvr1: (TS28, knock-in reporter) PMID:24194600
- Akap11: (TS28, knock-in reporter) PMID:24194600
- Rab24: (TS28, knock-in reporter) PMID:24194600
- Adamts10: (TS28, knock-in reporter) PMID:30201140; (TS25, knock-in reporter) PMID:30201140
- Dhx29: (TS28, knock-in reporter) PMID:24194600
- Rft1: (TS28, knock-in reporter) PMID:24194600
- Ncoa7: (TS28, knock-in reporter) PMID:24194600
- Sox18: (TS28, knock-in reporter) PMID:24194600
- Nptn: (TS28, knock-in reporter) PMID:24194600
- Atf3: (TS28, knock-in reporter) PMID:24194600
- Zwilch: (TS28, knock-in reporter) PMID:24194600
- Sema3f: (TS28, knock-in reporter) PMID:24194600
- Maob: (TS23, immunohistochemistry) PMID:12900932
- Abca1: (TS28, knock-in reporter) PMID:24194600
- Tgfbi: (TS23, RNA in situ) PMID:12963107
- Usp38: (TS28, knock-in reporter) PMID:24194600
- Serpinb6b: (TS23, RNA in situ) PMID:21267068
- Efcab14: (TS28, knock-in reporter) PMID:24194600
- Ssbp2: (TS28, knock-in reporter) PMID:24194600
- Btbd1: (TS28, knock-in reporter) PMID:24194600
- Pygo2: (TS28, knock-in reporter) PMID:24194600
- Boc: (TS28, knock-in reporter) PMID:24194600
- Aldoa: (TS28, knock-in reporter) PMID:24194600
- Lpl: (TS28, RT-PCR) PMID:32913122; (TS27, RT-PCR) PMID:32913122; 1 more
- Paqr7: (TS28, knock-in reporter) PMID:24194600
- Tm4sf1 (transmembrane 4 superfamily member 1): (TS23, RNA in situ) PMID:21267068
- P4ha3: (TS28, RT-PCR) PMID:41999892; (TS23, RNA in situ) PMID:21267068
- Nin: (TS28, knock-in reporter) PMID:24194600
- Ncald (neurocalcin delta): (TS28, knock-in reporter) PMID:24194600
- Map3k8: (TS28, knock-in reporter) PMID:24194600
- Htra1 (HtrA serine peptidase 1): (TS23, RNA in situ) PMID:21267068
- Ethe1: (TS28, knock-in reporter) PMID:24194600
- Caskin2: (TS28, knock-in reporter) PMID:24194600
- Zfp580: (TS28, knock-in reporter) PMID:24194600
- Nkx3-1: (TS23, RNA in situ) PMID:10415359
- Lrch1: (TS28, knock-in reporter) PMID:24194600
- Lmbr1l: (TS28, knock-in reporter)
- Micos13: (TS28, knock-in reporter) PMID:24194600
- Pip5k1c: (TS28, knock-in reporter) PMID:24194600
- Fstl1: (TS28, knock-in reporter) PMID:24194600
- Ube2j1: (TS28, knock-in reporter) PMID:24194600
- Rtn4ip1: (TS28, knock-in reporter) PMID:24194600
- Snap91: (TS28, western) PMID:25552701
- Fmod: (TS28, immunohistochemistry) PMID:24272803
- Arhgef12: (TS28, knock-in reporter) PMID:24194600
- Dst (dystonin): (TS28, knock-in reporter) PMID:24194600
- Grik5: (TS28, knock-in reporter)
- Tmem222: (TS28, knock-in reporter) PMID:24194600
- Pacsin2: (TS28, knock-in reporter) PMID:24194600
- Hacl1: (TS28, knock-in reporter) PMID:24194600
- Mylk: (TS28, northern) PMID:11121372; (TS28, western) PMID:11029314; 2 more
- Hdac10: (TS28, knock-in reporter) PMID:24194600
- Asb8: (TS28, knock-in reporter) PMID:24194600
- Pptc7: (TS28, knock-in reporter) PMID:24194600
- Eef1akmt2: (TS28, knock-in reporter) PMID:24194600
- Gja4: (TS23, immunohistochemistry) PMID:10842360
- Patz1: (TS28, knock-in reporter) PMID:24194600
- Wbp1l: (TS28, knock-in reporter) PMID:24194600
- Strn4: (TS28, knock-in reporter) PMID:24194600
- Slc35h1: (TS28, knock-in reporter) PMID:24194600
- Ppp1r14a: (TS25, immunohistochemistry) PMID:19437030
- Atg3: (TS28, knock-in reporter) PMID:24194600
- Sipa1l1: (TS28, knock-in reporter) PMID:24194600

Identifier: EMAPA:18601
Parent terms: is a arterial blood vessel; is a great vessel of heart
Child terms with annotated genes: arch of aorta (43); thoracic aorta (96); descending aorta (46); aorta endothelium (11); aorta smooth muscle (19); aorta wall (15)
